Organism: Bos taurus
Source: Gene Ontology annotations
Aspect: biological process
Evidence codes: IBA biological aspect of ancestor; IEA electronic annotation; ISS sequence or structural similarity

Genes annotated directly (7):
- ANKZF1 (ankyrin repeat and zinc finger peptidyl tRNA hydrolase 1): involved in, ISS
- CLPP (caseinolytic mitochondrial matrix peptidase proteolytic subunit): involved in, IBA
- LONP1 (lon peptidase 1, mitochondrial): involved in, IEA; IBA
- OMA1 (OMA1 zinc metallopeptidase): involved in, ISS; IBA; IEA
- SAYSD1 (SAYSVFN motif domain containing 1): involved in, ISS; IBA; IEA
- STUB1 (STIP1 homology and U-box containing protein 1): involved in, IBA
- UBE2W (ubiquitin conjugating enzyme E2 W): involved in, ISS

Genes annotated directly: involved in, IEA (6):
- ATXN3 (ataxin 3)
- FBXL17 (F-box and leucine rich repeat protein 17)
- HDAC6 (histone deacetylase 6)
- IRGQ (immunity related GTPase Q)
- LONP2 (lon peptidase 2, peroxisomal)
- UBR4 (ubiquitin protein ligase E3 component n-recognin 4)

Further genes annotated to more specific terms (8):
- AFG3L2 (AFG3 like matrix AAA peptidase subunit 2)
- AKIRIN2 (akirin 2)
- CUL3 (cullin 3)
- KLHL15 (kelch like family member 15)
- OXA1L (OXA1L mitochondrial inner membrane protein)
- RNF126 (ring finger protein 126)
- TMEM126A (transmembrane protein 126A)
- VCP (valosin containing protein)

GO term: protein quality control for misfolded or incompletely synthesized proteins
The chemical reactions and pathways resulting in the breakdown of misfolded or attenuated proteins.
Identifier: GO:0006515
Synonyms: degradation of misfolded or incompletely synthesized proteins; misfolded or incompletely synthesized protein breakdown; misfolded or incompletely synthesized protein catabolic process; misfolded or incompletely synthesized protein catabolism; misfolded or incompletely synthesized protein degradation; protein quality control (PQC)
Parent terms: is a protein catabolic process
Child terms with annotated genes: nuclear protein quality control by the ubiquitin-proteasome system (3); cytoplasm protein quality control (3); mitochondrial protein quality control (3)
